# ZNF394 human tf ARCHS4 coexpression

Organism: Homo sapiens
Source: Enrichr library ARCHS4 TFs Coexp
Set type: genes whose expression correlates most with the named gene across public RNA-seq samples
Resource: http://amp.pharm.mssm.edu/archs4

Genes (299):
IGLL3P, EEF1GP2, MAP3K8, C1DP2, BECN2, RAC2, PRAMEF17, RTL3, LAPTM5, INPP5D, RELT, NLRC3, HNRNPCL1, ZNF723, SSX4, GPSM3, ANXA2R, RP11-402P6.15, PRAMEF11, RP11-257K9.8, VDAC1P4, GIP, PLEKHM1P1, YPEL2, EIF1AD,
CTB-133G6.1, DUXB, MCL1, AC022153.1, STAG3L3, NOC2LP2, FAM151A, MFSD2A, CHRFAM7A, FCHO1, TMEM185A, RFPL4B, ATP1B3P1, NRIP1, PRAMEF20, TAGAP, TBCC, ARHGDIB, PRAMEF25, LCP2, TRIM53AP, NAA11, NOS2P3, AURKC, RCSD1,
PRAMEF18, PRAMEF1, SOX15, NFKBIZ, MSRA, HNRNPCL3, SNAI1P1, ZSCAN5B, ZNF597, PRAMEF19, ALG1L15P, AOX2P, NRROS, SSX4B, DOCK8, FOXR1, TRIM60, PSD4, ARHGAP4, ICAM3, TRBC2, P2RY8, ARL4D, FGD3, SLC6A5,
ZNF581, MTHFD2L, YPEL5, NLRC5, DUSP5P1, PRKCH, SNX20, PATL2, BTN1A1, LEUTX, B2M, HLA-E, CTD-2207O23.3, WDR45, PNRC1, RASSF5, NRBF2, RAB37, CASP8, PRAMEF9, LINC00265-2P, RP11-341D18.2, NDUFA8P1, RP5-928E24.4, TMC8,
PRAMEF12, DPPA3P2, VN2R19P, LCP1, MAJIN, ARRDC2, CD28, FCAR, KHDC3L, PRAMEF22, PTGR3, RP11-561N12.2, HECA, SIDT1, RP4-758J24.4, STK17B, AOAH, RP11-321E2.2, MED26, ZNF679, PCF11, PRAMEF4, ZSCAN4, TBPL2, GINS3,
EVI2A, ZNF101, PRAMEF27, CD247, CYLD, BZW1P2, ITGA4, RNF113A, PRAMEF15, TRIM75, RUNX3, RP11-1217F2.9, AC005682.6, CSRNP1, IL12RB1, CPEB1, CCDC200, PIK3IP1, KHDC1P1, NOL9, EMB, GPATCH3, SP140L, VMAC, YRDC,
AC118758.1, FRAT2, SYTL1, DUSP2, KLF17, ZIM3, MBD3L3, PKD1L3, POLE3, DAZAP2, PTPRCAP, PRAMEF14, STX11, ARGFX, ADGRE2, P2RY10, RP11-1217F2.22, SERTAD1, ZNF276, RPL3P6, OSTF1, GMFG, GPR174, PRR13, PRAMEF8,
PIKFYVE, FRG1DP, ANKRD44, RP11-88I21.1, PRAMEF5, TNFAIP3, WHAMM, SOFU1, MKRN4P, ZNF534, SPMIP9, CDK2AP2P2, TSSK5P, MBTD1, NCKAP1L, CD37, CFAP58, RNF125, ZNF479, CLK4, ORAI2, HCLS1, CD52, PLK3, PTPRC,
MBD3L2, BIK, CYTH1, DOCK2, STK4, CYTIP, CFAP97, TRBV3-1, SELL, RASGRP2, ARHGAP30, JUNB, C9orf78, CTB-25J19.1, TAS1R1, HNRNPA1P50, TBC1D10C, ZNF800, C12orf43, OOSP2, ATP5PBP7, CDR2, PDCL3, DDI2, AC079355.1,
ATG2A, CLEC2B, BRDT, CCNE1, TSC22D3, FUT4, RP11-347H15.5, THEMIS2, PARVG, RFPL4A, HRH2, PLEK, FMNL1, FAM194C, PRAMEF6, ZNF267, ATG14, RP11-64K12.1, DUXA, C16orf54, MYO1G, AL136097.1, ADAMTS7P4, ARHGAP15, PLCB2,
AC087650.1, CD3G, GIMAP2, DPPA3, PSTPIP1, ZNF735, LIMD2, VAV1, CENPC, SIAH1, SHLD2, TEX19, APBB1IP, CA5B, HNRNPCL2, AC026248.1, CD53, ZNF280A, RP11-432M8.17, ZNF716, RCC2P6, TPRX2, PRAMEF26, DDHD1, JAK3,
ZNF296, SEPTIN6, SERTAD3, CERKL, IRAK3, ARHGAP45, PIK3CD, GMCL1, AF111168.1, HNRNPCL4, SETP20, TPRX1, CCDC88B, MEI1, RP11-20I20.1, DPRX, DEF6, BMAL1, PRAM1, ARHGAP9, SHOC2, KHDC1L, BTG1, ITK
